Organism: Saccharomyces cerevisiae S288C
Source: Alliance of Genome Resources disease annotations
Evidence codes: IEA electronic annotation; IMP mutant phenotype; ISS sequence or structural similarity

Associated genes (135):
- HNT2 (bis(5'-adenosyl)-triphosphatase): implicated via orthology, IEA based on Fhit (Rno)
- ROD1 (Rod1p): implicated via orthology, IEA based on Txnip (Mmu)
- CYC8 (transcription regulator CYC8): implicated via orthology, IEA based on KDM6A (Hsa)
- AI5_ALPHA (intron-encoded DNA endonuclease aI5 alpha): implicated via orthology, IEA based on Mt-co1 (Rno)
- NUF2 (kinetochore-associated Ndc80 complex subunit NUF2): marker via orthology, IEA based on NUF2 (Hsa)
- ALD2 (aldehyde dehydrogenase (NAD(+)) ALD2): implicated via orthology, IEA based on ALDH2 (Hsa) | marker via orthology, IEA based on ALDH2 (Hsa)
- IDP2 (isocitrate dehydrogenase (NADP(+)) IDP2): marker via orthology, IEA based on IDH2 (Hsa)
- DED1 (DEAD-box ATP-dependent RNA helicase DED1): marker via orthology, IEA based on DDX3X (Hsa)
- MTD1 (methylenetetrahydrofolate dehydrogenase (NAD(+))): marker via orthology, IEA based on Mthfd2 (Rno)
- COY1 (CCAAT displacement transcription factor COY1): marker via orthology, IEA based on CUX1 (Hsa)
- CPA2 (carbamoyl-phosphate synthase (glutamine-hydrolyzing) CPA2): marker via orthology, IEA based on CPS1 (Hsa)
- AVT5 (amino acid transporter): implicated via orthology, IEA based on SLC38A1 (Hsa) | marker via orthology, IEA based on SLC38A1 (Hsa)
- CDC21 (thymidylate synthase): implicated via orthology, IEA based on TYMS (Hsa)
- CTK1 (cyclin-dependent serine/threonine protein kinase CTK1): implicated via orthology, IEA based on CDK13 (Hsa) | marker via orthology, IEA based on CDK12 (Hsa)
- IDP3 (isocitrate dehydrogenase (NADP(+)) IDP3): marker via orthology, IEA based on IDH2 (Hsa)
- HDA1 (histone deacetylase HDA1): marker via orthology, IEA based on HDAC4 (Hsa)
- SNU66 (U4/U6-U5 snRNP complex subunit SNU66): implicated via orthology, IEA based on Sart1 (Mmu)
- ALD4 (aldehyde dehydrogenase (NADP(+)) ALD4): marker via orthology, IEA based on ALDH2 (Hsa) | implicated via orthology, IEA based on ALDH2 (Hsa)
- CDC15 (serine/threonine protein kinase CDC15): marker via orthology, IEA based on MAP3K1 (Hsa)
- NOP13 (Nop13p): marker via orthology, IEA based on HNRNPA1 (Hsa), HNRNPA2B1 (Hsa), HNRNPD (Hsa), Hnrnpa2b1 (Rno | implicated via orthology, IEA based on HNRNPAB (Hsa)
- YCF1 (ATP-binding cassette glutathione S-conjugate transporter YCF1): marker via orthology, IEA based on Abcc3 (Rno)
- AI4 (intron-encoded DNA endonuclease aI4): implicated via orthology, IEA based on Mt-co1 (Rno)
- IRE1 (bifunctional endoribonuclease/protein kinase IRE1): implicated via orthology, IEA based on ERN1 (Hsa)
- PXR1 (telomerase inhibitor): implicated via orthology, IEA based on PINX1 (Hsa)
- TOR2 (phosphatidylinositol kinase-related protein kinase TOR2): marker via orthology, IEA based on MTOR (Hsa)
- SFH1 (Sfh1p): marker via orthology, IEA based on SMARCB1 (Hsa)
- ROG3 (Rog3p): implicated via orthology, IEA based on Txnip (Mmu)
- TRE1 (Tre1p): marker via orthology, IEA based on Tfrc (Rno)
- CAR1 (arginase): implicated via orthology, IEA based on ARG1 (Hsa) | marker via orthology, IEA based on ARG1 (Hsa)
- ASN2 (asparagine synthase (glutamine-hydrolyzing) 2): marker via orthology, IEA based on Asns (Rno)
- CTA1 (catalase A): implicated via orthology, IEA based on CAT (Hsa)
- SOD2 (superoxide dismutase SOD2): marker via orthology, IEA based on SOD2 (Hsa) | implicated via orthology, IEA based on SOD2 (Hsa)
- SWI3 (Swi3p): marker via orthology, IEA based on SMARCC1 (Hsa)
- POL30 (proliferating cell nuclear antigen): marker via orthology, IEA based on Pcna (Rno)
- HSH155 (U2 snRNP complex subunit HSH155): implicated via orthology, IEA based on SF3B1 (Hsa) | marker via orthology, IEA based on SF3B1 (Hsa)
- ASN1 (asparagine synthase (glutamine-hydrolyzing) 1): marker via orthology, IEA based on Asns (Rno)
- BUD2 (GTPase-activating protein BUD2): marker via orthology, IEA based on DAB2IP (Hsa)
- ECM38 (gamma-glutamyltransferase): marker via orthology, IEA based on GGT1 (Hsa)
- MIP1 (DNA-directed DNA polymerase gamma MIP1): implicated via orthology, IEA based on POLG (Hsa), Polg (Rno)
- GCY1 (glycerol 2-dehydrogenase (NADP(+)) GCY1): marker via orthology, IEA based on AKR1B1 (Hsa), Akr1b1 (Rno)
- EST2 (telomerase reverse transcriptase): marker via orthology, IEA based on TERT (Hsa), Tert (Rno) | implicated via orthology, IEA based on TERT (Hsa)
- SNU114 (U5 snRNP GTPase SNU114): implicated via orthology, IEA based on EFTUD2 (Hsa)
- MCM1 (transcription factor MCM1): implicated via orthology, IEA based on Srf (Rno)
- RAD52 (recombinase RAD52): marker via orthology, IEA based on RAD52 (Hsa) | implicated via orthology, IEA based on RAD52 (Hsa)
- PBS2 (mitogen-activated protein kinase kinase PBS2): marker via orthology, IEA based on MAP2K2 (Hsa); IEA based on Map2k2 (Rno)
- SME1 (mRNA splicing protein SME1): implicated via orthology, IEA based on SNRPE (Hsa)
- ADE6 (phosphoribosylformylglycinamidine synthase): marker via orthology, IEA based on PFAS (Hsa), Pfas (Rno)
- RLI1 (Fe-S cluster-binding ribosome biosynthesis protein): marker via orthology, IEA based on ABCE1 (Hsa)
- SPE1 (ornithine decarboxylase SPE1): implicated via orthology, IEA based on AZIN1 (Hsa)
- MCM7 (DNA replication licensing factor MCM7): marker via orthology, IEA based on MCM7 (Hsa)
- ERG13 (hydroxymethylglutaryl-CoA synthase): marker via orthology, IEA based on HMGCS2 (Hsa)
- ADK2 (adenylate kinase ADK2): marker via orthology, IEA based on AK3 (Hsa)
- GCN5 (histone acetyltransferase GCN5): marker via orthology, IEA based on KAT2B (Hsa)
- HSH49 (U2 snRNP complex subunit HSH49): marker via orthology, IEA based on SF3B4 (Hsa); IEA based on SF3B4 (Hsa), Sf3b4 (Rno) | implicated via orthology, IEA based on SF3B4 (Hsa)
- URA2 (bifunctional carbamoylphosphate synthetase/aspartate transcarbamylase): marker via orthology, IEA based on Cad (Rno)
- FKH1 (forkhead family transcription factor FKH1): implicated via orthology, IEA based on FOXA1 (Hsa) | marker via orthology, IEA based on FOXA1 (Hsa)
- ZWF1 (glucose-6-phosphate dehydrogenase): marker via orthology, IEA based on G6pd (Rno); IEA based on G6PD (Hsa)
- TOR1 (phosphatidylinositol kinase-related protein kinase TOR1): marker via orthology, IEA based on MTOR (Hsa)
- ARA1 (D-arabinose 1-dehydrogenase (NAD(P)(+)) ARA1): marker via orthology, IEA based on Akr1b1 (Rno)
- MPS1 (serine/threonine/tyrosine protein kinase MPS1): marker via orthology, IEA based on TTK (Hsa)
- DBP1 (putative DEAD-box ATP-dependent RNA helicase DBP1): marker via orthology, IEA based on DDX3X (Hsa)
- ECM21 (Ecm21p): implicated via orthology, IEA based on Txnip (Mmu)
- BPT1 (ATP-binding cassette bilirubin transporter BPT1): marker via orthology, IEA based on Abcc3 (Rno)
- NSR1 (Nsr1p): marker via orthology, IEA based on Hnrnpa2b1 (Rno), Hnrnpd (Rno)
- SCH9 (serine/threonine protein kinase SCH9): marker via orthology, IEA based on Akt1 (Rno); IEA based on AKT1 (Hsa)
- LDB19 (Ldb19p): implicated via orthology, IEA based on Txnip (Mmu)
- RAD3 (TFIIH/NER complex ATP-dependent 5'-3' DNA helicase subunit RAD3): implicated via orthology, IEA based on ERCC2 (Hsa)
- ERG5 (C-22 sterol desaturase): marker via orthology, IEA based on CYP26B1 (Hsa)
- STE6 (ATP-binding cassette a-factor transporter STE6): implicated via orthology, IEA based on ABCB1 (Hsa); IEA based on Abcb4 (Mmu)
- SNF5 (Snf5p): marker via orthology, IEA based on SMARCB1 (Hsa)
- MRL1 (Mrl1p): implicated via orthology, IEA based on IGF2R (Hsa)
- PRP45 (mRNA splicing protein PRP45): marker via orthology, IEA based on SNW1 (Hsa)
- PAC1 (Pac1p): marker via orthology, IEA based on PAFAH1B1 (Hsa)
- CCC2 (Cu(2+)-transporting P-type ATPase CCC2): implicated via orthology, IEA based on Atp7b (Rno)
- MET13 (methylenetetrahydrofolate reductase (NAD(P)H) MET13): implicated via orthology, IEA based on MTHFR (Hsa)
- ARG3 (ornithine carbamoyltransferase): marker via orthology, IEA based on OTC (Hsa)
- ATP4 (F1F0 ATP synthase subunit 4): marker via orthology, IEA based on ATP5PB (Hsa)
- TSC11 (TORC2 complex subunit TSC11): marker via orthology, IEA based on RICTOR (Hsa)
- YPC1 (phytoceramidase): marker via orthology, IEA based on ACER3 (Hsa)
- YJR096W (aldo-keto reductase superfamily protein): marker via orthology, IEA based on AKR1B1 (Hsa)
- SMC3 (cohesin subunit SMC3): implicated via orthology, IEA based on SMC3 (Hsa)
- IQG1 (Iqg1p): implicated via orthology, IEA based on Iqgap2 (Mmu)
- FUS3 (mitogen-activated serine/threonine-protein kinase FUS3): marker via orthology, IEA based on MAPK1 (Hsa)
- STH1 (RSC chromatin remodeling complex ATPase subunit STH1): implicated via orthology, IEA based on SMARCA4 (Hsa)
- TEP1 (putative phosphatidylinositol-3,4,5-trisphosphate 3-phosphatase): marker via orthology, IEA based on PTEN (Hsa), Pten (Rno); IEA based on PTEN (Hsa) | implicated via orthology, IEA based on Pten (Mmu)
- SNF2 (SWI/SNF catalytic subunit SNF2): implicated via orthology, IEA based on SMARCA4 (Hsa)
- GTT2 (glutathione transferase GTT2): implicated via orthology, IEA based on GSTT1 (Hsa)
- CAK1 (cyclin-dependent protein kinase-activating kinase CAK1): marker via orthology, IEA based on Cdk4 (Rno)
- SWT21 (Swt21p): marker via orthology, IEA based on WRAP53 (Hsa)
- PLC1 (phosphatidylinositol phospholipase C): implicated via orthology, IEA based on PLCG1 (Hsa)
- MUP3 (Mup3p): marker via orthology, IEA based on Slc7a5 (Rno)
- ALD5 (aldehyde dehydrogenase (NAD(P)(+)) ALD5): marker via orthology, IEA based on ALDH2 (Hsa) | implicated via orthology, IEA based on ALDH2 (Hsa)
- COX1 (cytochrome c oxidase subunit 1): implicated via orthology, IEA based on Mt-co1 (Rno)
- ALD6 (aldehyde dehydrogenase (NADP(+)) ALD6): marker via orthology, IEA based on ALDH2 (Hsa) | implicated via orthology, IEA based on ALDH2 (Hsa)
- HOG1 (mitogen-activated protein kinase HOG1): marker via orthology, IEA based on MAPK8 (Hsa)
- YPR1 (trifunctional aldehyde reductase/carbonyl reductase (NADPH)/glucose 1-dehydrogenase (NADP(+)) YPR1): marker via orthology, IEA based on AKR1B1 (Hsa), Akr1b1 (Rno)
- CRM1 (exportin CRM1): implicated via orthology, IEA based on Xpo1 (Rno) | marker via orthology, IEA based on XPO1 (Hsa)
- SAM4 (S-adenosylmethionine-homocysteine S-methyltransferase SAM4): marker via orthology, IEA based on BHMT (Hsa); IEA based on BHMT2 (Hsa)
- ARG1 (argininosuccinate synthase): implicated via orthology, IEA based on ASS1 (Hsa) | marker via orthology, IEA based on ASS1 (Hsa)
- RIM8 (Rim8p): implicated via orthology, IEA based on Txnip (Mmu)
- RSC8 (Rsc8p): marker via orthology, IEA based on SMARCC1 (Hsa)
- CDC28 (cyclin-dependent serine/threonine-protein kinase CDC28): marker via orthology, IEA based on CDK1 (Hsa)
- NPL3 (mRNA-binding protein NPL3): marker via orthology, IEA based on Srsf1 (Rno)
- MET12 (methylenetetrahydrofolate reductase (NAD(P)H) MET12): implicated via orthology, IEA based on MTHFR (Hsa)
- NMA111 (Nma111p): marker via orthology, IEA based on HTRA1 (Hsa)
- MUP1 (Mup1p): marker via orthology, IEA based on SLC7A5 (Hsa); IEA based on Slc7a5 (Rno) | implicated via orthology, IEA based on SLC7A5 (Hsa)
- ALY2 (Aly2p): implicated via orthology, IEA based on Txnip (Mmu)
- ALD3 (aldehyde dehydrogenase (NAD(+)) ALD3): implicated via orthology, IEA based on ALDH2 (Hsa) | marker via orthology, IEA based on ALDH2 (Hsa)
- RRI1 (COP9 signalosome catalytic subunit RRI1): marker via orthology, IEA based on COPS5 (Hsa)
- HYM1 (Hym1p): implicated via orthology, IEA based on CAB39 (Hsa) | marker via orthology, IEA based on CAB39 (Hsa)
- PHO23 (Pho23p): implicated via orthology, IEA based on Ing3 (Rno)
- GUA1 (GMP synthase (glutamine-hydrolyzing)): marker via orthology, IEA based on Gmps (Rno)
- CSR2 (Csr2p): implicated via orthology, IEA based on Txnip (Mmu)
- STE7 (mitogen-activated protein kinase kinase STE7): marker via orthology, IEA based on Map2k2 (Rno); IEA based on MAP2K2 (Hsa)
- ADE4 (amidophosphoribosyltransferase): marker via orthology, IEA based on Ppat (Rno)
- RAD10 (DNA repair protein RAD10): marker via orthology, IEA based on ERCC1 (Hsa)
- APT2 (adenine phosphoribosyltransferase APT2): marker via orthology, IEA based on Aprt (Rno)
- ALY1 (Aly1p): implicated via orthology, IEA based on Txnip (Mmu)
- YBR053C (regucalcin): marker via orthology, IEA based on Rgn (Rno)
- MCD1 (kleisin alpha): implicated via orthology, IEA based on RAD21 (Hsa) | marker via orthology, IEA based on RAD21 (Hsa)
- APT1 (adenine phosphoribosyltransferase APT1): marker via orthology, IEA based on Aprt (Rno)
- MSN5 (karyopherin MSN5): implicated via orthology, IEA based on XPO5 (Hsa)
- KSS1 (mitogen-activated serine/threonine-protein kinase KSS1): marker via orthology, IEA based on MAPK1 (Hsa)
- ARG4 (argininosuccinate lyase ARG4): marker via orthology, IEA based on ASL (Hsa)
- ARE1 (sterol acyltransferase): implicated via orthology, IEA based on SOAT2 (Hsa)
- JHD2 (histone demethylase): marker via orthology, IEA based on KDM5C (Hsa)
- CSE4 (centromeric DNA-binding histone H3-like protein CSE4): marker via orthology, IEA based on CENPA (Hsa)
- LAG1 (sphingosine N-acyltransferase LAG1): implicated, ISS based on CERS2 (Hsa) PMID:25333455; ISS based on CERS2 (Hsa) PMID:25735224
- YNG2 (histone acetyltransferase YNG2): implicated, IMP PMID:30804473; ISS based on ING3 (Hsa) PMID:30804473 | implicated via orthology, IEA based on Ing3 (Rno)
- CTT1 (catalase T): implicated via orthology, IEA based on CAT (Hsa)
- YDC1 (alkaline dihydroceramidase): marker via orthology, IEA based on ACER3 (Hsa)
- FMS1 (polyamine oxidase): marker via orthology, IEA based on KDM1A (Hsa)
- RPD3 (histone deacetylase RPD3): marker via orthology, IEA based on HDAC2 (Hsa)
- VPS75 (Vps75p): marker via orthology, IEA based on TSPY1 (Hsa)
- ARE2 (sterol acyltransferase): implicated via orthology, IEA based on SOAT2 (Hsa)

Further genes annotated to more specific terms (4):
- IDP1 (isocitrate dehydrogenase (NADP(+)) IDP1)
- TPK1 (cAMP-dependent protein kinase catalytic subunit TPK1)
- TPK2 (cAMP-dependent protein kinase catalytic subunit TPK2)
- TPK3 (cAMP-dependent protein kinase catalytic subunit TPK3)

Disease: hepatocellular carcinoma
A liver carcinoma that has material basis in undifferentiated hepatocytes and located in the liver.
Identifier: DOID:684
Synonyms: adult liver cancer; adult liver cancers; HCC; hepatocellular cancer; hepatocellular cancers; hepatocellular carcinomas
Parent terms: is a adenocarcinoma; is a liver carcinoma
Child terms with annotated genes: fibrolamellar carcinoma (3); hepatocellular clear cell carcinoma (4); aflatoxins-related hepatocellular carcinoma (1)
